GO term: mRNA 5'-diphosphatase activity
Species: Dictyostelium discoideum
Database: Gene Ontology annotations
Description: Catalysis of the removal of a 5' terminal diphosphate from the 5'-triphosphate end of an mRNA, leaving a 5'-monophosphate end.
Identifier: GO:0034353
Parent terms: is a polynucleotide 5'-phosphatase activity; is a pyrophosphatase activity; is a catalytic activity, acting on RNA
Aspect: molecular function
Evidence codes: IBA biological aspect of ancestor

Genes annotated directly (1):
- DDB_G0269278 (hypothetical protein): enables, IBA
